Organism: Mus musculus
Source: Alliance of Genome Resources disease annotations
Evidence codes: IEA electronic annotation; TAS traceable author statement

Associated genes (3):
- Col4a3 (collagen, type IV, alpha 3): implicated, TAS (Col4a3<tm1Jhm>) PMID:24262794; TAS (Col4a3<tm1Jhm>) PMID:8947561; TAS (Col4a3<tm1Dec>) PMID:20197625; 2 more
- Col4a4 (collagen, type IV, alpha 4): implicated, TAS (Col4a4<bwk>) PMID:24522496; TAS (Col4a4<m1Btlr>) PMID:21196518; TAS (Col4a4<m1Btlr>); 1 more | implicated via orthology, IEA based on COL4A4 (Hsa)
- Mpv17 (MpV17 mitochondrial inner membrane protein): implicated, TAS (Mpv17)

Disease: Alport syndrome 2
An Alport syndrome that has material basis in homozygous or compound heterozygous mutation in the COL4A3 or the COL4A4 gene, both of which map to chromosome 2q.
Identifier: DOID:0110033
Synonyms: Alport syndrome 2, autosomal recessive; Alport syndrome type 2; ATS2; autosomal recessive Alport syndrome
Parent terms: is a autosomal recessive disease; is a Alport syndrome
